Organism: Aspergillus nidulans FGSC A4
Source: Gene Ontology annotations
Aspect: cellular component
Evidence codes: IBA biological aspect of ancestor

Genes annotated directly (1):
- ANIA_07714 (uncharacterized protein): part of, IBA

Further genes annotated to more specific terms (1):
- ANIA_03753

GO term: telomerase holoenzyme complex
Telomerase is a ribonucleoprotein enzyme complex, with a minimal catalytic core composed of a catalytic reverse transcriptase subunit and an RNA subunit that provides the template for telomeric DNA addition. In vivo, the holoenzyme complex often contains additional subunits.
Identifier: GO:0005697
Parent terms: is a nuclear protein-containing complex; is a catalytic complex; is a ribonucleoprotein complex
Child terms with annotated genes: telomerase catalytic core complex (1)
